Organism: Mus musculus
Source: singleCellBase
Tissue: Small intestine

Markers, PMID 33207209 (1):
- Ly6g (lymphocyte antigen 6 family member G)

Cell type: Neutrophils, Small intestine
Papers: Group 3 Innate Lymphoid Cells Program a Distinct Subset of IL-22BP-Producing Dendritic Cells Demarcating Solitary Intestinal Lymphoid Tissues
